Organism: Homo sapiens
Source: Gene Ontology annotations
Aspect: biological process
Evidence codes: IDA direct assay; IMP mutant phenotype; ISS sequence or structural similarity

Genes annotated directly (8):
- GATA3 (GATA binding protein 3): involved in, IMP PMID:20368097
- H1-0 (H1.0 linker histone): involved in, IMP PMID:19158276
- IGF1 (insulin like growth factor 1): involved in, IDA (has input UniProtKB:O97894; has input UniProtKB:I3LUZ9) PMID:15059951
- NIBAN2 (niban apoptosis regulator 2): involved in, IDA (has input TP53) PMID:17569660
- POU4F1 (POU class 4 homeobox 1): involved in, ISS
- POU4F2 (POU class 4 homeobox 2): involved in, ISS
- RB1 (RB transcriptional corepressor 1): acts upstream of or within, IDA PMID:25100735
- TRIM6 (tripartite motif containing 6): involved in, IMP (has input IRF9; occurs in epithelial cell of lung) PMID:24882218

Further genes annotated to more specific terms (2):
FOXC1, GTF2B

GO term: positive regulation of transcription regulatory region DNA binding
Any process that activates or increases the frequency, rate or extent of transcription regulatory region DNA binding.
Identifier: GO:2000679
Parent terms: is a positive regulation of DNA binding; is a regulation of transcription regulatory region DNA binding
Child terms with annotated genes: positive regulation of core promoter binding (2)
